# Marsili syndrome

Organism: Xenopus laevis
Source: Alliance of Genome Resources disease annotations
Evidence codes: IEA electronic annotation

A syndrome that is characterized by a lowered ability to sense pain, to experience temperature, and to sweat and that has material basis in heterozygous mutation in the ZFHX2 gene on chromosome 14q11.

Associated genes (2):
- zfhx2.S (zinc finger homeobox 2 S homeolog): implicated via orthology, IEA based on ZFHX2 (Hsa)
- zfhx2.L (zinc finger homeobox 2 L homeolog): implicated via orthology, IEA based on ZFHX2 (Hsa)

Identifier: DOID:0081075
Synonyms: Congenital Analgesia, Autosomal Dominant; Indifference to Pain, Congenital, Autosomal Dominant; INSENSITIVITY TO PAIN, CONGENITAL, AUTOSOMAL DOMINANT; MARSIS
Parent terms: is a hereditary sensory and autonomic neuropathy; is a autosomal dominant disease; is a Congenital Pain Insensitivity
